Compounds and their targets, DGIdb
Organism: Homo sapiens
Each line gives the genes, then the name.

RXRA (modulator; ChEMBL, TdgClinicalTrial); KAT2A (DTC) -> SDX-101
RXRB (inhibitor; GuideToPharmacology) -> UVI3003
RXRG (TTD) -> 9cUAB-30
RXRG (TTD) -> NRX-4204
RXRG (TTD) -> RETINOID X RECEPTOR AGONIST IRX4204
RXRG (agonist; ChEMBL); RXRB (agonist; ChEMBL); RXRA (agonist; ChEMBL) -> IRX-4204
RYR1 (PharmGKB); VDR (PharmGKB) -> CALCIUM
RYR1 (TTD) -> ARM-210
RYR2 (inhibitor; GuideToPharmacology) -> VK-II-86
RYR3 (activator; GuideToPharmacology); RYR2 (activator, blocker; GuideToPharmacology); RYR1 (activator, blocker; GuideToPharmacology, PharmGKB) -> RYANODINE
S100A12 (TTD); CALCRL (inhibitor; ChEMBL) -> UBROGEPANT
S100A4 (TTD) -> SP-MET-1
S100A9 (TTD) -> PAQUINIMOD
S1PR1 (DTC) -> (S)-FTY720P
S1PR1 (TTD) -> Application submitted
S1PR1 (TTD) -> BMS-986104
S1PR1 (TTD) -> Sphingosine-1-phosphate receptor-1 agonist
S1PR1 (TTD) -> AMISELIMOD
S1PR1 (TTD) -> ONO-4641
S1PR1 (TTD) -> Sphingosine-1-phosphate
S1PR1 (TTD) -> CS-0777
S1PR1 (TTD) -> MOCRAVIMOD HYDROCHLORIDE
S1PR1 (TTD); S1PR5 (TTD) -> ASP-4058
S1PR1 (agonist, modulator; ChEMBL, GuideToPharmacology) -> CENERIMOD
S1PR1 (agonist; ChEMBL) -> KRP203
S1PR1 (agonist; ChEMBL) -> SIPONIMOD FUMARATE
S1PR1 (agonist; GuideToPharmacology) -> SEW2871
S1PR1 (agonist; GuideToPharmacology) -> RP-001
S1PR1 (agonist; GuideToPharmacology) -> BMS-986104 DERIVATIVE 24
S1PR1 (agonist; GuideToPharmacology) -> CYM5442
S1PR1 (agonist; GuideToPharmacology) -> BMS-986104 DERIVATIVE 12
S1PR1 (agonist; GuideToPharmacology) -> ST-2191
S1PR1 (agonist; GuideToPharmacology) -> AMISELIMOD PHOSPHATE
S1PR1 (agonist; GuideToPharmacology) -> CYM5181
S1PR1 (agonist; GuideToPharmacology) -> ICANBELIMOD
S1PR1 (agonist; GuideToPharmacology) -> BMS-986166
S1PR1 (agonist; GuideToPharmacology); S1PR5 (agonist; GuideToPharmacology) -> A-971432
S1PR1 (agonist; GuideToPharmacology); S1PR5 (agonist; GuideToPharmacology) -> AUY954
S1PR1 (agonist; GuideToPharmacology, TEND, TTD, TdgClinicalTrial); KMT2A (JAX-CKB); S1PR5 (agonist; GuideToPharmacology) -> FINGOLIMOD
S1PR1 (agonist; GuideToPharmacology, TTD) -> SAR247799
